Organism: Caenorhabditis elegans
Source: Alliance of Genome Resources disease annotations
Evidence codes: IEA electronic annotation

Associated genes (2):
- osm-5 (Intraflagellar transport protein 88 homolog): implicated via orthology, IEA based on Ift88 (Mmu)
- ver-1 (Protein ver-1): implicated via orthology, IEA based on Pdgfra (Mmu)

Disease: scimitar syndrome
A congenital heart disease that is characterized by partial or entire anomalous curved venous drainage of the right lung to the inferior vena cava, association with variable right lung and pulmonary artery hypoplasia, dextraposition of the heart and an anomalous systemic blood supply to the ipsilateral lung.
Identifier: DOID:4297
Synonyms: anomalous pulmonary venous return; APVR; congenital venolobar syndrome; Halasz syndrome; hypogenetic lung syndrome; mirror-image lung syndrome
Parent terms: is a congenital heart disease; is a vascular disease; is a syndrome; is a lung disease; is a Vascular Malformations; is a Respiratory System Abnormalities
